NO Synthesis in Early Vasospasm
Homo sapiens, Enrichr library Elsevier Pathway Collection

Set type: genes taking part in a curated pathway
Resource: http://www.transgene.ru/disease-pathways/

Genes (15):
- AKT1 (AKT serine/threonine kinase 1)
- PRMT3 (protein arginine methyltransferase 3)
- HRH1 (histamine receptor H1)
- PDE5A (phosphodiesterase 5A)
- NOS3 (nitric oxide synthase 3)
- NOS2 (nitric oxide synthase 2)
- ITPR1 (inositol 1,4,5-trisphosphate receptor type 1)
- HRH2 (histamine receptor H2)
- DDAH2 (DDAH family member 2, ADMA-independent)
- GNAS (GNAS complex locus)
- NFKBIA (NFKB inhibitor alpha)
- RPS2 (ribosomal protein S2)
- GNAQ (G protein subunit alpha q)
- PDPK1 (3-phosphoinositide dependent protein kinase 1)
- PABPN1 (poly(A) binding protein nuclear 1)
